Gene list: BIOCARTA_PYK2_PATHWAY
Species: Homo sapiens
Database: MSigDB 2026.2.Hs, BioCarta pathways
Description: Links between Pyk2 and Map Kinases. This diagram is a compilation of Pyk2 effort cascades. In specific cell types the receptor and effoectors will vary. Binding of a transmembrane receptor triggers the activation of Ca2+ signaling and PKC. The signal is then transmitted to Pyk2 and further to the small G protein Rac1. In turn, Rac1 initiatates the JNK cascade, starting with PAK follwed by MEKK1, SEK1, and JNK. JNK activation causes induction of c-Jun gene binding. Pyk2 stimulation has also been shown to activate MKK3 leading to activation of p38. The other major mitogen activated kinase cascade for ERK1/2 is stimulated via RAS, RAF and MEKK1/2.

Members (27):
BCAR1, CALM1, CALM2, CALM3, CRKL, GNAQ, GRB2, HRAS, JUN, MAP2K1, MAP2K2, MAP2K3, MAP2K4, MAP3K1, MAPK1, MAPK14, MAPK3, MAPK8, PAK1, PLCG1, PRKCA, PRKCB, PTK2B, RAC1, RAF1,
SHC1, SOS1
